pyruvate fermentation to lactate
Mus musculus, Gene Ontology annotations

The anaerobic chemical reactions and pathways resulting in the breakdown of pyruvate into D-lactate or L-lactate.

Identifier: GO:0019244
Synonyms: lactate anabolism from pyruvate; lactate biosynthetic process from pyruvate; lactate formation from pyruvate; lactate synthesis from pyruvate
Parent terms: is a lactate metabolic process; is a pyruvate fermentation
Aspect: biological process
Evidence codes: IBA biological aspect of ancestor; IC inferred by curator; IDA direct assay; IEA electronic annotation; IMP mutant phenotype; ISO sequence orthology

Genes annotated directly (5):
- Ldhal6b (lactate dehydrogenase A-like 6B): involved in, IEA
- Htt (huntingtin): acts upstream of or within, IMP PMID:17708681
- Ldha (lactate dehydrogenase A): acts upstream of or within, IC PMID:7323947; IMP (occurs in erythrocyte) PMID:8224816 | involved in, IBA; IEA
- Ldhc (lactate dehydrogenase C): acts upstream of or within, IDA PMID:18367675; ISO | involved in, IBA; IEA
- Ldhb (lactate dehydrogenase B): acts upstream of or within, IC PMID:1914521 | involved in, IBA; IEA
